GO term: negative regulation of miRNA-mediated gene silencing
Species: Mus musculus
Database: Gene Ontology annotations
Description: A process that decreases the rate, frequency, or extent of gene silencing by a microRNA (miRNA).
Identifier: GO:0060965
Synonyms: negative regulation of gene silencing by microRNA; negative regulation of gene silencing by miRNA
Parent terms: is a regulation of miRNA-mediated gene silencing; is a negative regulation of post-transcriptional gene silencing by regulatory ncRNA
Regulates: negatively regulates miRNA-mediated post-transcriptional gene silencing
Child terms with annotated genes: target-directed miRNA degradation (5); negative regulation of miRNA processing (11)
Aspect: biological process
Evidence codes: IBA biological aspect of ancestor; IEA electronic annotation; ISO sequence orthology; ISS sequence or structural similarity

Genes annotated directly (3):
- Elavl1 (ELAV like RNA binding protein 1): involved in, ISS; IEA; ISO
- Dnd1 (DND microRNA-mediated repression inhibitor 1): involved in, ISS; IBA; IEA; ISO
- Fmr1 (fragile X messenger ribonucleoprotein 1): involved in, ISO

Further genes annotated to more specific terms (16):
- Bcdin3d (BCDIN3 domain containing)
- Elob (elongin B)
- Elobl (elongin B-like)
- Eloc (elongin C)
- Hnf1a (HNF1 homeobox A)
- Il6 (interleukin 6)
- Lin28a (lin-28 homolog A)
- Lin28b (lin-28 homolog B)
- Mecp2 (methyl CpG binding protein 2)
- Mir361 (microRNA 361)
- Stat3 (signal transducer and activator of transcription 3)
- Tent2 (terminal nucleotidyltransferase 2)
- Trp53 (transformation related protein 53)
- Zc3h10 (zinc finger CCCH type containing 10)
- Zmpste24 (zinc metallopeptidase, STE24)
- Zswim8 (zinc finger SWIM-type containing 8)
